Gene set: fcgr2a
Species: Homo sapiens
Database: Harmonizome dataset GeneRIF Biological Term Annotations
Description: Fc fragment of IgG, low affinity IIa, receptor (CD32). This gene encodes one member of a family of immunoglobulin Fc receptor genes found on the surface of many immune response cells. The protein encoded by this gene is a cell surface receptor found on phagocytic cells such as macrophages and neutrophils, and is involved in the process of phagocytosis and clearing of immune complexes. Alternative splicing results in multiple transcript variants. [provided by RefSeq, Oct 2008] (NCBI Entrez Gene Database, 2212)
Set type: biological term
Association: gene-biological term associations from literature-supported statements describing functions of genes
Measurement: association by literature curation

Genes (11):
IL1RN, FCGR3B, FAS, FCGR2A, TGFB1, FCGR3A, SELE, FCGR2C, CXCL8, FCGR2B, CRP
